# GOBP_FRUCTOSE_6_PHOSPHATE_METABOLIC_PROCESS

Organism: Homo sapiens
Source: MSigDB 2026.2.Hs, GO biological process

fructose 6-phosphate metabolic process

Members (12):
FBP1 GFPT1 GFPT2 GPI HK1 HK2 HK3 MPI PFKL PFKM PFKP TALDO1

Exact source: GO:0006002
